Disease: primary coenzyme Q10 deficiency 5
Species: Danio rerio
Database: Alliance of Genome Resources disease annotations
Description: A primary coenzyme Q10 deficiency that has material basis in an autosomal recessive mutation of the COQ9 gene on chromosome 16q21.
Identifier: DOID:0070242
Synonyms: COQ10D5; COQ9-RELATED CONDITION; COQ9-RELATED DISORDERS; encephalopathy-hypertrophic cardiomyopathy-renal tubular disease syndrome; ORDO:319678
Parent terms: is a coenzyme Q10 deficiency disease
Evidence codes: IEA electronic annotation

Associated genes (1):
- coq9 (coenzyme Q9 homolog (S. cerevisiae)): implicated via orthology, IEA based on COQ9 (Hsa)
